Disease: chronic myelomonocytic leukemia
Species: Mus musculus
Database: Rat Genome Database disease ontology annotations
Description: A chronic leukemia characterized by monocytosis, increased monocytes in the bone marrow, variable degrees of dysplasia, but an absence of immature granulocytes in the blood.
Identifier: DOID:0080188
Synonyms: chronic myelomonocytic leukemias
Parent terms: is a chronic leukemia; is a myelodysplastic/myeloproliferative neoplasm; is a myeloid leukemia
Child terms with annotated genes: myeloproliferative disorder with eosinophilia (1)
Evidence codes: IAGP association of genotype and phenotype; IMP mutant phenotype; ISO sequence orthology

Genes annotated directly (8):
- Asxl1 (ASXL transcriptional regulator 1): disease progression, ISO PMID:20880116
- Cdkn2b (cyclin dependent kinase inhibitor 2B): ISO PMID:12750705
- Csf3r (colony stimulating factor 3 receptor): disease progression, ISO PMID:23774674
- Ezh2 (enhancer of zeste 2 polycomb repressive complex 2 subunit): severity, ISO PMID:21339759
- Gata2 (GATA binding protein 2): ISO from ClinVar PMID:20040766
- Kdm6a (lysine (K)-specific demethylase 6A): IAGP from MouseDO
- Nras (Nras proto-oncogene, GTPase): onset, IMP PMID:26082490
- Tet2 (tet methylcytosine dioxygenase 2): ISO PMID:20693430

Further genes annotated to more specific terms (1):
- Pdgfrb (platelet derived growth factor receptor, beta polypeptide)
